Organism: Drosophila melanogaster
Source: Alliance of Genome Resources curated wild-type expression

Genes expressed here (18):
- zfh2 (Zn finger homeodomain 2): (embryonic stage 13, immunohistochemistry) PMID:18296030; (embryonic stage 15, immunohistochemistry) PMID:18296030; 2 more
- naz (nazgul): (embryonic stage 15, in situ reporter) PMID:20980602; (embryonic stage 16, in situ reporter) PMID:20980602; 1 more
- ftz (fushi tarazu): (embryonic stage 16, in situ reporter) PMID:18296030; (embryonic stage 9, in situ reporter) PMID:18296030; 11 more
- axo (axotactin): (embryonic stage 13, RNA in situ) PMID:10037607; (embryonic stage 15, RNA in situ) PMID:10037607; 4 more
- mirr (mirror): (embryonic stage 16, in situ reporter) PMID:18296030; (embryonic stage 13, in situ reporter) PMID:18296030; 2 more
- nrv2 (nervana 2): (embryonic stage 16, in situ reporter) PMID:18296030
- loco (locomotion defects): (embryonic stage 16, in situ reporter) PMID:8033206; (embryonic stage 16, in situ reporter) PMID:10704844; 4 more
- Nagk (N-acetylglucosamine kinase): (embryonic stage 15, RNA in situ) PMID:18296030; (embryonic stage 11, RNA in situ) PMID:18296030; 5 more
- Gabat (gamma-aminobutyric acid transaminase): (embryonic stage 15, RNA in situ) PMID:18296030; (embryonic stage 13, RNA in situ) PMID:18296030; 2 more
- rau (rau): (embryonic stage 10, RNA in situ) PMID:18296030; (embryonic stage 16, RNA in situ) PMID:18296030; 7 more
- fabp (fatty acid binding protein): (embryonic stage 16, RNA in situ) PMID:18296030; (dorsal closure stage, RNA in situ) PMID:18296030; 5 more
- NimC4 (Nimrod C4): (embryonic stage 16, RNA in situ) PMID:18296030; (embryonic stage 14, RNA in situ) PMID:18296030; 5 more
- Nep4 (Neprilysin 4): (embryonic stage 16, immunohistochemistry) PMID:19880729; (embryonic stage 16, RNA in situ) PMID:18296030; 2 more
- H15 (H15): (dorsal closure stage, in situ reporter) PMID:18296030; (embryonic stage 13, in situ reporter) PMID:18296030; 5 more
- pnt (pointed): (embryonic stage, in situ reporter) PMID:8033206
- eEF1alpha1 (eukaryotic translation elongation factor 1 alpha 1): (embryonic stage 14, in situ reporter) PMID:18296030; (embryonic stage 16, in situ reporter) PMID:18296030; 1 more
- Dr (Drop): (embryonic stage 11, immunohistochemistry) PMID:18296030; (embryonic stage 11, immunohistochemistry) PMID:20223758; 15 more
- repo (reversed polarity): (embryonic stage, immunohistochemistry) PMID:7768175

Structure: medial intersegmental nerve root glial cell
Intersegmental nerve glial cell that is located at the medial end of the anterior branch of the intersegmental nerve root, above the lateral neuropil. It contacts both the perineurium and the cortex/neuropil interface and its position is slightly lateral to the B-SPG. It sends a process laterally along the nerve root, showing a characteristic triangular morphology. It develops from the NB1-3 neuroblast (Beckervordersandforth et al., 2008).
Identifier: FBbt:00001305
Synonyms: intersegmental glial cell 1; ISG1; M-ISNG; SBC; segment boundary cell
Parent terms: is a intersegmental nerve root glial cell; is a ectodermal derivative
